Gene set: Spongiform encephalopathy
Species: Homo sapiens
Database: Enrichr library Rare Diseases AutoRIF Gene Lists
Set type: genes associated with a disease
Resource: https://amp.pharm.mssm.edu/geneshot/

Genes (114):
- TAF15 (TATA-box binding protein associated factor 15)
- INS (insulin)
- BAX (BCL2 associated X, apoptosis regulator)
- CA3 (carbonic anhydrase 3)
- HTT (huntingtin)
- APOE (apolipoprotein E)
- PRND (prion like protein doppel)
- CCL2 (C-C motif chemokine ligand 2)
- GDNF (glial cell derived neurotrophic factor)
- APP (amyloid beta precursor protein)
- SOD2 (superoxide dismutase 2)
- SNCA (synuclein alpha)
- RIDA (reactive intermediate imine deaminase A)
- GLA (galactosidase alpha)
- IL10 (interleukin 10)
- CX3CR1 (C-X3-C motif chemokine receptor 1)
- LRRK2 (leucine rich repeat kinase 2)
- SPRN (shadow of prion protein)
- BCL2 (BCL2 apoptosis regulator)
- COIL (coilin)
- KY (kyphoscoliosis peptidase)
- POLI (DNA polymerase iota)
- MPG (N-methylpurine DNA glycosylase)
- PSEN1 (presenilin 1)
- ATG5 (autophagy related 5)
- SRM (spermidine synthase)
- TG (thyroglobulin)
- ADAM17 (ADAM metallopeptidase domain 17)
- CSK (C-terminal Src kinase)
- MBP (myelin basic protein)
- SP1 (Sp1 transcription factor)
- STMN2 (stathmin 2)
- CD4 (CD4 molecule)
- HP (haptoglobin)
- FAS (Fas cell surface death receptor)
- TF (transferrin)
- C3 (complement C3)
- S100B (S100 calcium binding protein B)
- MOK (MOK protein kinase)
- POLE (DNA polymerase epsilon, catalytic subunit)
- STIP1 (stress induced phosphoprotein 1)
- BACE1 (beta-secretase 1)
- SCN2A (sodium voltage-gated channel alpha subunit 2)
- CCS (copper chaperone for superoxide dismutase)
- RARB (retinoic acid receptor beta)
- PTGS2 (prostaglandin-endoperoxide synthase 2)
- TGFB1 (transforming growth factor beta 1)
- ADAM10 (ADAM metallopeptidase domain 10)
- TYR (tyrosinase)
- CA1 (carbonic anhydrase 1)
- GSK3B (glycogen synthase kinase 3 beta)
- FUS (FUS DNA/RNA binding protein)
- ITCH (itchy E3 ubiquitin protein ligase)
- RHO (rhodopsin)
- AFM (afamin)
- MGRN1 (mahogunin ring finger 1)
- SPR (sepiapterin reductase)
- NLRP3 (NLR family pyrin domain containing 3)
- MSC (musculin)
- AIF1 (allograft inflammatory factor 1)
- ACE (angiotensin I converting enzyme)
- GFAP (glial fibrillary acidic protein)
- HNRNPA2B1 (heterogeneous nuclear ribonucleoprotein A2/B1)
- MALL (mal, T cell differentiation protein like)
- ECD (ecdysoneless cell cycle regulator)
- GRM5 (glutamate metabotropic receptor 5)
- HNRNPA1 (heterogeneous nuclear ribonucleoprotein A1)
- PSD (pleckstrin and Sec7 domain containing)
- SOD1 (superoxide dismutase 1)
- C9orf72 (C9orf72-SMCR8 complex subunit)
- BDNF (brain derived neurotrophic factor)
- C2 (complement C2)
- SRC (SRC proto-oncogene, non-receptor tyrosine kinase)
- HIF1A (hypoxia inducible factor 1 subunit alpha)
- GAN (gigaxonin)
- GRN (granulin precursor)
- EWSR1 (EWS RNA binding protein 1)
- CA2 (carbonic anhydrase 2)
- CIC (capicua transcriptional repressor)
- YWHAB (tyrosine 3-monooxygenase/tryptophan 5-monooxygenase activation protein beta)
- SARS1 (seryl-tRNA synthetase 1)
- MAP2 (microtubule associated protein 2)
- EFS (embryonal Fyn-associated substrate)
- PRKN (parkin RBR E3 ubiquitin protein ligase)
- CDK5 (cyclin dependent kinase 5)
- TRPM2 (transient receptor potential cation channel subfamily M member 2)
- CASP1 (caspase 1)
- RPSA (ribosomal protein SA)
- TNF (tumor necrosis factor)
- CD68 (CD68 molecule)
- RAN (RAN, member RAS oncogene family)
- IAPP (islet amyloid polypeptide)
- MAPT (microtubule associated protein tau)
- SQSTM1 (sequestosome 1)
- CASP3 (caspase 3)
- GALT (galactose-1-phosphate uridylyltransferase)
- KIT (KIT proto-oncogene, receptor tyrosine kinase)
- CFP (complement factor properdin)
- FYN (FYN proto-oncogene, Src family tyrosine kinase)
- REN (renin)
- CBLIF (cobalamin binding intrinsic factor)
- CD14 (CD14 molecule)
- PLA2G4A (phospholipase A2 group IVA)
- MTOR (mechanistic target of rapamycin kinase)
- GSS (glutathione synthetase)
- PRNP (prion protein (Kanno blood group))
- PSEN2 (presenilin 2)
- MPI (mannose phosphate isomerase)
- TLR2 (toll like receptor 2)
- TTR (transthyretin)
- CASP8 (caspase 8)
- GPI (glucose-6-phosphate isomerase)
- TREM2 (triggering receptor expressed on myeloid cells 2)
- BAD (BCL2 associated agonist of cell death)
